Organism: Homo sapiens
Source: Enrichr library PhenGenI Association 2021
Set type: genes mapped to variants associated with a trait
Resource: https://www.ncbi.nlm.nih.gov/gap/phegeni

Genes (176):
ACAD9 ACKR1 ACSL3 ADAMTS14 ADARB2-AS1 AFAP1 AK4 AK5 ALX4 ANAPC4 ANKS1B AQP2 ARL2BPP1 ARL2BPP5 ARMH4 ARPC2 ASIC2 ATF6 ATP6V1G3 AUTS2 BFSP1 BUD13 C6orf15 C9orf40 CACNA2D3
CACNG3 CADPS CALD1 CASC9 CD5L CD82 CDA CDH11 CDK14 CDK6 CFAP95-DT CHRNA9 CIB2 CLIC5 CLIP2 COL22A1 CRISPLD1 CSF3 CTNND2 CXCL2 CYCSP42 DACT1 DLGAP1 DXO EFHB
FAIM2 FIG4 FNDC3B FTH1P2 FTH1P21 GABRG2 GALNT18 GFRA1 GNAL GPC6 GPC6-AS2 GPR6 GRIK1 GSDMA GSDMC HCG22 HLA-DRA HLA-DRB9 HNRNPA1P57 HNRNPA1P60 HTR1A IDH3A IFI16 IL1RN IL38
ISCA1P1 ISCA1P2 ISCA1P6 ITIH1 KCNK5 KCNK9 KRT18P19 LDHAP3 LINC00473 LINC00492 LINC00700 LOC100506403 LOC100507002 LOC101928279 LOC102723639 LOC102724947 LOC284930 LOC401040 LOC730100 LRRC3C MAPRE1P2 MARK2P6 MED24 MIR3129 MIR3662
MIR3686 MIR4786 MIR4791 MIR548AD MIR548AG1 MORN3 MRPS21P1 MTHFD2L MTSS1 MYB NEK1 NELL1 NFIA NOS2 NRIP1 NSD1 OLFM1 OLFML2B PCDH7 PDE10A PDGFC PGBD4P8 PLEKHA4 PRF1 PSMD3
PSORS1C1 PTAR1 PTPRC PTPRD RAD1P2 RAP1B RBBP6 RBFOX1 RNA5SP87 RNF19A RNU6-67P RNU7-74P RNY4P1 RPL15P15 RPL22P7 RPL31P4 RPL3P2 RPL6P12 RPS15AP34 RPS17P15 RPS27P22 RPSAP12 RYR2 SCAI SCARNA27
SERF1AP1 SGCG SLC25A5P2 SLC34A2 SLC35B3 SLC35F4 SLCO4C1 SLCO6A1 SLITRK1 SORBS1 SOX5 SPAG1 SPTB SRIP1 SVOPL TBX3 TDRD15 TERF1P3 TMEM120B TRQ-TTG4-1 TRR-TCT4-1 UBA52P7 USP8P1 UTRN WHR1
ZNF236

Set: Leukocyte Count
